# ZSCAN23 (zinc finger and SCAN domain containing 23)

Organism: Homo sapiens
Source: ChEA3 tissue library, fibroblast
Content: genes co-expressed with the factor in samples of this tissue

Co-expressed genes (300):
CYP2A13, RP11-431K24.2, KRTAP15-1, ETF1P3, CYP2D6, IL6STP1, PRB1, ANKRD33, PXT1, H2BP1, RP11-700P18.1, RTL1, AC007041.2, VDAC1P11, MYO1H, ZNF750, NEURL2, AURKAP1, ZBTB45P1, RP11-570P14.1, ATP8B5P, RBKS, NDUFA5P6, PSTPIP1, MYL12BP1,
AXDND1, RABGGTB, FTH1P2, ZNF887P, RP11-136C24.3, ZNF619P1, EIF4A2P4, WASHC2FP, AC069368.3, CBX8, CTD-3092A11.1, ZNF324B, C19orf73, AC254788.1, FAM209A, ZNF784, ZSCAN4, FAM81A, SPAG17, HTR1D, C9orf43, RBMX, RP11-717K11.2, SKIC3, SNHG33,
PMS2P7, POLHP1, AC006994.1, ERVFRD-1, C1QTNF4, ZMYM2, RP11-63K6.1, FAM106A, SPPL2B, CTD-2320J21.1, SNTG2, SLC27A3, TIGD2, RP11-589M4.4, FRG1HP, ZGPAT, ZNF702P, PRR3, C19orf48P, RPL24P4, TDRD9, SNHG32, RP11-311P8.2, RALGPS1, MAP3K14,
MMP25, ASZ1, SEPTIN7P1, C9orf57, RGS14, ZNF417, BNIP3P15, RP11-61N20.3, RP11-767L7.1, RP11-730A19.7, ZNF160, CCAR1, FAM25C, SLC25A51P3, PDIA3P1, LEMD3, NOP56, CDC5L, AC091493.1, RSRP1, ERICH5, ZIC1, DAW1, UBTFL11, RP11-628J14.1,
TMEM203, ZNF792, ATF2, RP11-601I15.1, YBEY, EPPIN, IKZF4, TRIM9, SIRPB1, RP11-701H24.9, H2AC15, NEU3, RP11-864I4.1, RP11-104D21.2, DMXL2, RP11-155G14.1, HIBADH, RP11-358L22.2, RP11-49E18.1, EIF4A2, ZNF264, MMAA, GMCL2, AC073264.10, ABTB1,
MYH15, ERCC6L2, SMPD4, GRIA4, ZSCAN2, RP11-69M1.1, RP11-449D8.3, CHD5, CELF5, ZNF214, UST, DNHD1, ZNF224, MBTD1, RP11-467J12.3, SIRPAP1, RP11-293I14.2, DDX39B, RPL36AP55, ZNF414, RBM33, NDUFS7, MIER3, TAF1D, RP11-417N10.5,
DDX10P2, CNFN, SMG8, GKN1, CIR1P3, ARVCF, HSD17B7P1, C9orf78, ZKSCAN2, CTD-2323K18.2, RP11-144O23.8, SLC46A3, SORD2P, SUZ12P1, FMNL1, AC007325.3, AC023491.1, RP11-72H11.1, B3GALT1, MS4A2, PCSK4, SUGP1, RP11-726G1.1, ERVFRD-3, RPL19P13,
ATP5PDP3, LRRC37A15P, RP11-747H12.5, VTI1BP4, DMAP1, RPL23A, APOOP1, PABPC1P9, CTC-550B14.1, NOP58, RP11-402L1.12, ACYP2, WAPL, LCA5, RNF215, ZNF483, TMX4, RAPSN, RNF11P2, ALDH7A1P1, RPL19P11, PHB2, ZNF782, SWI5, WDR36,
ZNF22, CRYBG3, OTOS, RPL10AP3, CD3G, TBC1D19, ASPNAT, RP11-24C14.1, SCAND3, KBTBD4, HES7, RBM14, RP1-136J15.1, ZNF223, RP11-270L13.1, ACVR1B, RP11-82O19.2, FOXD2, IMPDH1P6, RP11-269C4.1, CTD-2224J9.7, WDR74, RP11-569D9.5, RP5-966M1.7, ZBTB44,
ZBTB1, MAGED4, DCAF17, ZNF354C, CEP57L1, RPL7P9, PQBP1, RPL13A, RP11-104C4.6, GNL3, DROSHA, RP11-366M4.17, USF1, ADNP2, GPR137B, UBAP2, RP11-333A23.1, RP11-451G4.2, IPO11, RP11-934B9.3, ZBTB5, ZNF680, RP13-258O15.1, KIAA1958, PRR13P2,
RP11-100G15.7, SLU7, HNRNPA1P15, ZNF66, EXD3, ZNF496, ZNF813, FAAP24, GLI1, CYB5R4, SLC25A52, RP1-290I10.2, MAP2K4, HOOK2, PPP2R3B, RPL21, TNFSF13B, FAM86B1, SMPD2, PIK3CA, RP11-1166P10.7, ARHGAP11B, PIKFYVE, HDX, PCDHGB6,
CCDC184, LDAF1, CSKMT, CD27, RPS24P13, H2AC21, LRTM1, RP11-76E16.2, RP11-5P18.1, RESF1, RPL17, SPP2, RP11-361M10.3, ACTRT3, CACHD1, PCDHB11, SDHAP2, RAMAC, RNF31, SYNGAP1, SNAPIN, LAP3P1, CYP2F1, NOAZFP, ZNF200
